GO term: choline transport
Species: Sus scrofa
Database: Gene Ontology annotations
Description: The directed movement of choline into, out of or within a cell, or between cells, by means of some agent such as a transporter or pore. Choline (2-hydroxyethyltrimethylammonium) is an amino alcohol that occurs widely in living organisms as a constituent of certain types of phospholipids and in the neurotransmitter acetylcholine.
Identifier: GO:0015871
Parent terms: is a nitrogen compound transport
Aspect: biological process
Evidence codes: IBA biological aspect of ancestor; IEA electronic annotation; ISS sequence or structural similarity

Genes annotated directly (5):
- SLC22A1 (solute carrier family 22 member 1): involved in, IEA; ISS
- SLC44A2 (solute carrier family 44 member 2): involved in, IEA; ISS
- SLC44A1 (solute carrier family 44 member 1): involved in, IBA
- SLC22A2 (solute carrier family 22 member 2): involved in, IEA; ISS
- SLC44A4 (solute carrier family 44 member 4): involved in, ISS; IBA

Genes annotated directly: involved in, IEA (9):
- SLC25A48 (solute carrier family 25 member 48)
- SLC5A7 (solute carrier family 5 member 7)
- SLC22A3 (solute carrier family 22 member 3)
- FLVCR2 (FLVCR heme transporter 2)
- SLC44A5 (solute carrier family 44 member 5)
- SLC35F2 (solute carrier family 35 member F2)
- SLC35F5 (solute carrier family 35 member F5)
- FLVCR1 (FLVCR choline and heme transporter 1)
- SEC14L1 (SEC14 like lipid binding 1)
